Organism: Mus musculus
Source: miEAA, GO Annotations indirect mature

microRNAs (19):
- mmu-miR-17-5p
- mmu-miR-149-5p
- mmu-miR-136-5p
- mmu-miR-34b-5p
- mmu-miR-127-3p
- mmu-miR-434-3p
- mmu-miR-883b-3p
- mmu-miR-324-3p
- mmu-miR-23b-3p
- mmu-miR-758-3p
- mmu-miR-181a-5p
- mmu-miR-431-5p
- mmu-miR-20a-5p
- mmu-miR-434-5p
- mmu-miR-15a-5p
- mmu-miR-433-5p
- mmu-miR-871-5p
- mmu-miR-883a-3p
- mmu-miR-433-3p

microRNA set: labyrinthine layer development (GO:0060711)
